GO term: regulation of neuroblast proliferation
Species: Gallus gallus
Database: Gene Ontology annotations
Description: Any process that modulates the frequency, rate or extent of neuroblast proliferation.
Identifier: GO:1902692
Parent terms: is a regulation of neural precursor cell proliferation
Regulates: regulates neuroblast proliferation
Child terms with annotated genes: positive regulation of neuroblast proliferation (6)
Aspect: biological process
Evidence codes: IEA electronic annotation; ISS sequence or structural similarity

Genes annotated directly (2):
- LRRK2 (leucine rich repeat kinase 2): involved in, IEA
- SIX3 (SIX homeobox 3): involved in, IEA; ISS

Further genes annotated to more specific terms (6):
CTNNB1, DCT, DISC1, FZD3, KDM1A, ZNF335
